Disease: gamma-glutamyl transpeptidase deficiency
Species: Drosophila melanogaster
Database: Alliance of Genome Resources disease annotations
Description: An amino acid metabolic disorder characterized by accumulation of glutathione in the plasma and urine that has material basis in homozygous or compound heterozygous mutation in GGT1 on 22q11.23.
Identifier: DOID:0111257
Synonyms: gamma-glutamyl transferase deficiency; gamma-glutamyltransferase deficiency; Gamma-glutamyltranspeptidase deficiency; GGT1 deficiency; GGT DEFICIENCY; Glutathionuria
Parent terms: is a autosomal recessive disease; is a amino acid metabolic disorder
Evidence codes: IEA electronic annotation

Associated genes (3):
- CG1492 (uncharacterized protein): implicated via orthology, IEA based on GGT1 (Hsa)
- CG17636 (uncharacterized protein): implicated via orthology, IEA based on GGT1 (Hsa)
- CG4829 (uncharacterized protein): implicated via orthology, IEA based on GGT1 (Hsa)
